Tangier Disease
Homo sapiens, Enrichr library DisGeNET

Set type: genes associated with a disease
Resource: https://www.disgenet.org

Genes (25):
- ABCD1 (ATP binding cassette subfamily D member 1)
- PLA2G10 (phospholipase A2 group X)
- ABCG2 (ATP binding cassette subfamily G member 2 (JR blood group))
- ABCB5 (ATP binding cassette subfamily B member 5)
- PLA2G2A (phospholipase A2 group IIA)
- HEATR6 (HEAT repeat containing 6)
- APOA2 (apolipoprotein A2)
- TERT (telomerase reverse transcriptase)
- APOA1-AS (APOA1 antisense RNA)
- CDC42 (cell division cycle 42)
- ABCA4 (ATP binding cassette subfamily A member 4)
- HDL3 (Huntington-like neurodegenerative disorder 2)
- NPC1 (NPC intracellular cholesterol transporter 1)
- APOA4 (apolipoprotein A4)
- GPLD1 (glycosylphosphatidylinositol specific phospholipase D1)
- HSPG2 (heparan sulfate proteoglycan 2)
- APOA1 (apolipoprotein A1)
- RAC2 (Rac family small GTPase 2)
- LCAT (lecithin-cholesterol acyltransferase)
- ABCA1 (ATP binding cassette subfamily A member 1)
- APOE (apolipoprotein E)
- LPAL2 (lipoprotein(a) like 2 (pseudogene))
- SERPINA1 (serpin family A member 1)
- APOB (apolipoprotein B)
- GPR162 (G protein-coupled receptor 162)
